Monoamine oxidase A deficiency
Homo sapiens, Orphanet rare diseases and associated genes

Monoamine oxidase-A deficiency is a very rare recessive X-linked biogenic amine metabolism disorder characterized clinically by mild intellectual deficit, impulsive aggressiveness, and sometimes violent behavior and presenting from childhood.

Identifier: ORPHA:3057
Parent terms: is a Disorder of neurotransmitter metabolism and transport; is a Neurometabolic disease; is a Rare syndromic intellectual disability without multiple congenital anomalies/dysmorphic syndrome

Associated genes (1):
- MAOA (monoamine oxidase A): disease-causing germline mutation(s), PMID:8211186 PMID:24169519
